Organism: Mus musculus
Source: miEAA, miRTarBase mature

microRNAs (1):
- mmu-miR-124-3p

microRNA set: Fbxo36
